Organism: Homo sapiens
Source: ChEA3 tissue library, liver
Content: genes co-expressed with the factor in samples of this tissue

Co-expressed genes (300):
NEK5, TSSC2, ZNF726, ORC6, SLC35E3, KIF6, OPHN1, AC004813.1, RP11-307A17.2, ZNF382, ZNF793, GABPB2, ZNF233, ZNF506, RNFT2, POLR2J3, NOS1, ZBTB8B, CCDC122, ZNF829, ZNF445, PCDHGA8, PXMP4, ZNF568, ZNF8,
AC092881.1, RPS6KA5, SPDYE16, ZNF713, ZFP14, PPP5D1P, SPINK9, CYB5R5, GARIN6, AC016712.1, MTND1P32, ZNF440, ZNF716, KIR3DX1, STMND1, RP11-44D5.1, ZNF554, MGAT4C, NANOG, NPFFR1, AC073065.3, BCAS4, OR4A14P, RP11-583F2.1, AC073333.1,
STAG3L3, DNMT3A, REXO1L1P, ASB18, CYLC2, OR7D2, RASEF, HINFP, SAG, MTRFR, C2orf81, RPL21P32, SLC9A4, GYG2P1, SPDYE3, TMEM236, ZNF835, SLC60A2, RP11-648O15.1, SPDYE21, MRPS17P1, WDR31, CYP4F8, TCEANC2, ASTN2,
RPS20P22, ZSCAN30, MDM4, ADAMTSL3, SLC36A2, ZNF99, ZNF101, ZNF7, RP5-1000K24.2, RP11-61G24.1, ELOCP22, ZNF431, RP11-169L17.3, RP4-814D15.2, ATXN2, RAD51D, IGHV7-34-1, FAM120B, RP11-570L14.1, CEACAM22P, RP11-335E8.1, SNX22, TNRC6B, USP17L3, EEF1A1P3,
IGKV1D-17, HTN1, TCF23, ATF7IP, IGKV1-39, OR52N5, AP006285.1, AP006285.2, CH17-13I23.1, KCNA7, ORC4, AC017081.1, AC017081.3, KPNA5, MTND4P32, DDX50P1, CSPG4P12, RP11-791G16.2, RPSAP36, SMAD2, LRRC57, DRAXIN, NFYAP1, RP11-10O17.1, NIBAN3,
MAB21L3, TRIM73, IGHGP, TMEM116, RREB1, POGLUT2P1, AL049794.1, OR52E7P, MCF2L2, GSTO2, OR5H2, RPL26P3, ZNF556, CCDC30, TCF3P1, INTU, RP11-175B9.2, PGM5P2, SCYL3, ADGRD2, GSG1, RP11-451H23.1, RAC1P8, SPDYE11, USP17L10,
TBC1D8B, FAM227A, USP17L4, RP11-86K22.1, CHST12, AF111168.1, ATP9B, ZNF37BP, POLN, ZNF471, TRMT10B, PHACTR4, ZNF606, NOPCHAP1, ELOCP33, RP11-624J6.2, MORN3, RP11-809N15.3, OR11G1P, KIAA1958, PDZD7, HSP90AB4P, RGMA, SYT15, LRRC74B,
FSIP2, ZNF234, RP11-270M14.1, ZBED6, FGF13, RP11-804M7.1, MRPS33P4, POU5F2, PLEKHA3, PAICSP7, ZNF264, ZNF397, ZNF620, ZNF891, SPATA31E1, IZUMO1, RP11-386I23.1, LINC02210, RPSAP21, VPS13B, ZC3H12D, ANKRD26, LDHAL6CP, NUTM2G, ZNF850,
SFT2D2, RP11-586D19.1, RP11-15G8.1, MIPOL1, NEDD4, ZNF91, ZNF26, ZNF429, TSPAN10, CHST6, RP11-382D8.5, CICP27, CTD-2206N4.4, TBC1D27P, ZNF347, MTCO1P25, AC010287.1, RP11-709A23.2, TNFRSF9, ZNF492, FAM228B, USP8, ATXN3, SLC52A1, NOTCH2NLA,
EML6, PCDHA4, GRAMD4P3, SLC24A4, ZNF562, SLC24A2, PSPN, RP11-229P13.2, ZNF500, AC007040.11, RP11-484L7.1, ZNF480, RP13-36G14.3, RPL5P4, ACOT11, PNLIPRP1, RP11-484D2.3, R3HDM2P2, XRCC2, SEC14L6, FRK, SPIB, C4orf36, OR52N1, RP11-597D13.7,
GLB1L3, ST8SIA5, LRRTM4, CAP2P1, SPC25, AL023806.1, AC074141.3, AL023875.1, OR52K1, IZUMO2, MYCBPAP, MAK, ZNF766, AVL9, PHIP, TERB1, CDKAL1, CCL22, RP11-6F2.3, PBOV1, HNRNPMP1, CTD-2521M24.4, HELB, ACBD7, ZNF782,
RP4-701O16.5, CRYBB2P1, LA16C-431H6.6, HNRNPA1P54, STAG3L2, HMGB1P39, NOS2P3, RP11-111M22.2, OLA1P3, LINC02898, SLC19A4P, SHPRH, SLC7A14, RP11-483G21.3, RP1-76C18.1, MAVS, MTCO3P42, HAP1, IRGQ, TSLIG3C, HTR1DP1, AC124312.1, SLC14A2, SHISA9, ODF2L

Transcription factor: ZKSCAN3 (zinc finger with KRAB and SCAN domains 3)
